Gene list: VEGF and VEGFR signaling network
Species: Homo sapiens
Database: Harmonizome dataset PID Pathways
Link: http://public.ndexbio.org/#/network/8957818a-6196-11e5-8ac5-06603eb7f303
Set type: pathway
Association: protein-pathway associations from curated pathways
Measurement: association by literature curation

Genes (7):
FLT4 KDR FLT1 NRP1 NRP2 VEGFC VEGFD
